# TG(20:2n6/20:3(5Z,8Z,11Z)/18:3(9Z,12Z,15Z))

Organism: Homo sapiens
Source: Harmonizome dataset HMDB Metabolites of Enzymes
Set type: metabolite
Association: protein-metabolite associations by manual literature curation
Measurement: association by literature curation

Genes (34):
PNLIPRP2 PNLIP APOB LPL LIPA CEL MTTP CD36 CPT1B PLB1 CPT1A LIPF APOA5 APOC3 MOGAT1 SLC27A1 P4HB CES1 DGAT2 PNLIPRP1 LIPG MOGAT2 PNPLA3 PNPLA4 APOA1
APOA4 MGLL LIPE LIPC DGAT1 MOGAT3 APOE CPT2 CETP

Link: http://www.hmdb.ca/metabolites/HMDB53426
